Phenotype: resistance to chemicals: decreased (1,10-phenanthroline)
Species: Saccharomyces cerevisiae S288C
Database: Saccharomyces Genome Database phenotype annotations
Parent terms: is a resistance to chemicals: decreased

Genes whose perturbation gives this phenotype (26):
- AFT1 (DNA-binding transcription factor AFT1): null, heterozygous diploid, systematic mutation set PMID:24360837
- CCC2 (Cu(2+)-transporting P-type ATPase CCC2): null, heterozygous diploid, systematic mutation set PMID:24360837
- CTR1 (high-affinity Cu transporter CTR1): null, heterozygous diploid, systematic mutation set PMID:24360837
- CYK3 (Cyk3p): null, large-scale survey PMID:10407277
- DUF1 (Duf1p): null, large-scale survey PMID:10407277
- GFA1 (glutamine--fructose-6-phosphate transaminase (isomerizing) GFA1): null, heterozygous diploid, systematic mutation set PMID:24360837
- MGA2 (Mga2p): null, heterozygous diploid, systematic mutation set PMID:24360837
- MRF1 (Mrf1p): null, heterozygous diploid, systematic mutation set PMID:24360837
- RBK1 (putative ribokinase): null, heterozygous diploid, systematic mutation set PMID:24360837
- RET2 (coatomer subunit delta): null, heterozygous diploid, systematic mutation set PMID:24360837
- RET3 (coatomer subunit zeta): null, heterozygous diploid, systematic mutation set PMID:24360837
- SEC26 (coatomer subunit beta): null, heterozygous diploid, systematic mutation set PMID:24360837
- SET6 (Set6p): null, heterozygous diploid, systematic mutation set PMID:24360837
- STV1 (H(+)-transporting V0 sector ATPase subunit a): null, heterozygous diploid, systematic mutation set PMID:24360837
- TOM40 (TOM complex pore protein TOM40): null, heterozygous diploid, systematic mutation set PMID:24360837
- TRR1 (thioredoxin-disulfide reductase TRR1): null, heterozygous diploid, systematic mutation set PMID:24360837
- VAC7 (Vac7p): null, homozygous diploid, systematic mutation set PMID:24360837
- VMA11 (H(+)-transporting V0 sector ATPase subunit c'): null, heterozygous diploid, systematic mutation set PMID:24360837
- VMA16 (H(+)-transporting V0 sector ATPase subunit c''): null, heterozygous diploid, systematic mutation set PMID:24360837
- VMA3 (H(+)-transporting V0 sector ATPase subunit c): null, heterozygous diploid, systematic mutation set PMID:24360837
- VMA7 (H(+)-transporting V1 sector ATPase subunit F): null, heterozygous diploid, systematic mutation set PMID:24360837
- VMR1 (putative ATP-binding cassette multidrug transporter VMR1): null, classical genetics PMID:20846144
- YBT1 (bile acid-transporting ATPase YBT1): null, homozygous diploid, systematic mutation set PMID:24360837
- YCL007C: null, heterozygous diploid, systematic mutation set PMID:24360837
- YOL162W (uncharacterized protein): null, heterozygous diploid, systematic mutation set PMID:24360837
- YPR123C: null, heterozygous diploid, systematic mutation set PMID:24360837
